# Microcephaly-short stature-limb abnormalities syndrome

Organism: Homo sapiens
Source: Orphanet rare diseases and associated genes

A rare genetic multiple congenital anomalies syndrome characterized by severe microcephaly, intrauterine growth retardation, short stature and variable limb anomalies such as radial ray defects, short limbs, absent/hypoplastic patellae, syndactyly, brachydactyly and hypoplastic carpal or metacarpal bones. Craniofacial dysmorphism is characterized by long and broad nose, microstomia and micrognathia. Intellectual disability is mild when present. Cases with extremely severe phenotype with very short limbs and poor lung development are perinatally lethal.

Associated genes (1):
- DONSON (DNA replication fork stabilization factor DONSON): disease-causing germline mutation(s) (loss of function), PMID:28191891 PMID:28630177 PMID:31191207

Identifier: ORPHA:572773
Parent terms: is a DONSON-related microcephaly-short stature-limb abnormalities spectrum
